Organism: Mus musculus
Source: Gene Ontology annotations
Aspect: biological process
Evidence codes: IEA electronic annotation

Genes annotated directly: involved in, IEA (8):
- Fas (Fas cell surface death receptor)
- Hsd17b1 (hydroxysteroid (17-beta) dehydrogenase 1)
- Nfatc1 (nuclear factor of activated T cells, cytoplasmic, calcineurin dependent 1)
- Nfatc2 (nuclear factor of activated T cells, cytoplasmic, calcineurin dependent 2)
- Nfatc3 (nuclear factor of activated T cells, cytoplasmic, calcineurin dependent 3)
- Nfatc4 (nuclear factor of activated T cells, cytoplasmic, calcineurin dependent 4)
- Star (steroidogenic acute regulatory protein)
- Tlr9 (toll-like receptor 9)

Further genes annotated to more specific terms (189):
A3galt2, Abcb6, Abcc9, Acer1, Adcy1, Adcy7, Adcy8, Add1, Adgrv1, Akap5, Akt1, Alad, Alox15, Alox5ap, Ank3, Aqp1, Aqp2, Asph, Atf4, Atp13a2, Atp7a, Atp7b, B2m, Bace1, Becn1,
Bmp6, Bnip3, Braf, Calr, Capn3, Carf, Ccnb1, Cdh1, Cdkn1b, Cebpa, Cer1, Cfh, Chp2, Cldn1, Clic4, Cpne1, Cpne2, Cpne3, Cpne4, Cpne5, Cpne6, Cpne7, Cpne8, Cpne9, Creb1,
Crhbp, Crp, Cybb, Cyp1a1, Cyp1a2, Cyp2a5, Daxx, Dlg2, Dlg4, Dpep1, Dpys, Ect2, Edn1, Eef2k, Eif2s1, Endog, Fabp4, Fbp1, Fn1, Fos, Fosb, Foxa2, Gabrb3, Gabrg2, Glra1,
Glra2, Glra3, Gpr39, Grin2a, Gsk3a, Gsn, Guca1a, Hesx1, Hfe, Hmox1, Hnrnpa1, Hpca, Hsf1, Hsp90b1, Hspa8, Hvcn1, Id2, Inhbb, Iqgap1, Ireb2, Itpka, Itpkb, Itpkc, Jun, Junb,
Jund, Kcna1, Kcnb1, Kcnh1, Kcnj1, Kcnj10, Kcnk3, Kcnq2, Kcnq3, Krt10, Lce1d, Lgmn, Lrrk2, Mapt, Mcoln1, Mecp2, Mef2a, Mef2c, Micu1, Micu2, Micu3, Mt1, Mt2, Mt3, Mt4,
Mtf1, Mylk, Myog, Ncstn, Nek7, Neurod2, Nfe2l1, Nfe2l2, Nlgn1, Nptx1, Nrxn1, P2rx4, Pkd2, Plcd1, Plcg2, Pparg, Ppif, Ppp5c, Prkaa1, Prkaa2, Prkn, Prnd, Prnp, Rasa4, Rasal1,
Rasgrp2, Ryr1, Ryr3, Scn5a, Serpinf1, Shh, Slc11a1, Slc12a2, Slc13a2, Slc13a5, Slc1a1, Slc25a23, Slc25a24, Slc25a39, Slc39a8, Slc41a1, Slfn14, Smdt1, Smpd1, Smpd3, Snca, Sod1, Sox2, Spag16, Stk39,
Sumo1, Syt1, Tfap2a, Tfr2, Tfrc, Tigar, Trf, Trpm2, Tspo, Tuba1a, Ube2d2b, Ucp2, Wnk1, Wnt5a

GO term: cellular response to metal ion
Any process that results in a change in state or activity of a cell (in terms of movement, secretion, enzyme production, gene expression, etc.) as a result of a metal ion stimulus.
Identifier: GO:0071248
Synonyms: cellular response to metal
Parent terms: is a response to metal ion; is a cellular response to chemical stimulus
Child terms with annotated genes: cellular response to potassium ion (13); cellular response to aluminum ion (1); cellular response to cadmium ion (25); cellular response to calcium ion (88); cellular response to cobalt ion (3); cellular response to copper ion (18); cellular response to iron ion (10); cellular response to lead ion (3); cellular response to lithium ion (16); cellular response to magnesium ion (8); cellular response to manganese ion (10); cellular response to mercury ion (4); cellular response to zinc ion (18)
